WD40-repeat domain binding
Macaca mulatta, Gene Ontology annotations

Binding to a WD40 repeat domain of a protein. The WD40 repeat is a short structural motif of approximately 40 amino acids, often terminating in a tryptophan-aspartic acid (W-D) dipeptide. Several of these repeats are combined to form a type of protein domain called the WD domain.

Identifier: GO:0071987
Synonyms: beta-transducin repeat domain binding; WD domain binding
Parent terms: is a protein domain specific binding
Aspect: molecular function
Evidence codes: IEA electronic annotation

Genes annotated directly: enables, IEA (6):
CCT6A CDC5L DDB1 MAP1S MYB USP47
